Organism: Homo sapiens
Source: DGIdb

Targets (4):
- JAK3 (Janus kinase 3): inhibitor; GuideToPharmacology
- JAK2 (Janus kinase 2): inhibitor; GuideToPharmacology
- JAK1 (Janus kinase 1): inhibitor; GuideToPharmacology
- TYK2 (tyrosine kinase 2): inhibitor; GuideToPharmacology

Compound: OCLACITINIB
